Compound: PD243059
Species: Homo sapiens
Database: Probes & Drugs

Targets (12):
- PIK3CA (phosphatidylinositol-4,5-bisphosphate 3-kinase catalytic subunit alpha): biochemical pActivity 4.0
- PRKDC (protein kinase, DNA-activated, catalytic subunit): biochemical pActivity 6.58
- EPHB4 (EPH receptor B4): biochemical pActivity 5.96
- KDR (kinase insert domain receptor): biochemical pActivity 6.26
- MTOR (mechanistic target of rapamycin kinase): biochemical pActivity 4.0
- SRC (SRC proto-oncogene, non-receptor tyrosine kinase): biochemical pActivity 5.62
- ABL1 (ABL proto-oncogene 1, non-receptor tyrosine kinase): biochemical pActivity 4.82
- PIK3CG (phosphatidylinositol-4,5-bisphosphate 3-kinase catalytic subunit gamma): biochemical pActivity 5.57
- PIK3CB (phosphatidylinositol-4,5-bisphosphate 3-kinase catalytic subunit beta): biochemical pActivity 5.28
- HCK (HCK proto-oncogene, Src family tyrosine kinase): biochemical pActivity 6.27
- PIK3CD (phosphatidylinositol-4,5-bisphosphate 3-kinase catalytic subunit delta): biochemical pActivity 5.43
- EGFR (epidermal growth factor receptor): biochemical pActivity 4.68
